# ALX3 (ALX homeobox 3)

Organism: Homo sapiens
Source: ChEA3 tissue library, retina
Content: genes co-expressed with the factor in samples of this tissue

Co-expressed genes (300):
AC068134.10, FAM229A, ATXN7L2, RP11-677M14.6, METAP1D, AGAP5, ZFP69, RP5-966M1.6, RPSAP41, AGAP6, RP11-488L18.3, RP4-730K3.3, RP5-966M1.7, ELOCP19, AGER, RP11-320L11.2, RP11-474D14.2, TAS2R10, TAS2R6P, RP11-453E17.4, MSTO2P, TAS2R5, RP11-144O23.8, RP11-278C7.1, TAS2R3,
MIR1915HG, STRIP1, NFRKB, GLYCTK, TMEM81, GNRH1, RP4-682C21.2, RP11-453E17.3, PHB1P9, RP11-15K19.2, ARHGEF19, UBE2FP3, RP3-382I10.7, SDHAP2, NUDT13, RP5-1147A1.2, ADAM1B, RP11-290L1.4, NRARP, PVRIG, CYP2R1, IQCC, RP11-553D4.2, ZHX1-C8orf76, RP1-283E3.4,
RP11-345P4.6, CRYZP1, ZBTB48, OGFOD1P1, RP11-490K7.4, CTC-493P15.2, RP11-216N14.5, RP11-46A10.8, RP11-767L7.2, NONOP2, PP2D1, ATXN7L1, TMEM39B, AC005154.8, TTC31, RP11-723O4.6, TMEM218, NODAL, CISH, RP11-317B17.4, CFAP100, ZNF202, RP4-635E18.9, AC008810.1, AL135745.1,
BUD13, RP11-767L7.1, RP11-30L15.4, SLC23A1, CTD-2010I16.1, RP11-142C4.4, ZBTB39, AC007000.10, CTC-563A5.4, HGFAC, MISFA, TSPYL6, RP11-295P9.13, GAPDHP42, RPS4XP16, RP4-777O23.3, RP11-12A20.4, KLRB1, RP11-631M6.3, RP5-966M1.5, RP11-767N6.2, PPIEL, BRPF1, COX19, SUGT1P2,
AC087350.1, MTMR9LP, ZNF691, CASP9, ENPP7P2, FCF1P2, RPS15AP10, PPP1R8P1, ADH1A, RP11-611L7.2, ZNF212, ASTE1, RP11-477E3.2, BEND3P3, RP11-529F4.1, RP11-524C21.1, NAA40, AC006994.1, RP11-263K4.1, SEC14L1P1, RP11-573M3.3, CICP14, RP11-46A10.6, RP11-22B23.2, PRPS1P2,
ZNF239, SLC2A3P2, RP11-834C11.7, ABCA11P, TMPRSS11CP, TRIM45, MORF4L1P4, PHB1P6, RP3-415N12.1, RP11-731D1.1, RP11-576C12.1, PRSS48, RPL21P32, MAML1, RP4-633I8.3, GIGYF1, RP11-667M19.9, ACMSD, RP11-318C24.1, PMS2P1, MAPK15, CFAP157, AGAP9, RP11-380G5.3, AC011290.5,
IL18BP, CCDC17, RP11-160A9.3, AP004289.2, MRPL22P1, ERCC3, ZNF783, RP11-335G20.7, SUMO2P16, XBP1P1, ATP5PBP1, RP11-201O14.1, CTAGE7P, CTD-2381F24.1, TAS2R20, GPHRB, RP4-635A23.4, AGAP4, ZNF740, TAS2R19, ARMH1, DXO, CLDN15, AC093838.4, RP3-472M2.2,
RP11-484D2.3, RP11-777F6.3, RP11-351O1.4, EBAG9P1, SNRPGP18, NRBF2P5, DPH7, SPDYA, KRT18P63, RP11-203L2.3, WDR27, MED28P8, ANKRD50, AP004290.1, LRRC70, PNPT1P1, TAS2R15P, FANCC, MRPS31P4, RP11-474L23.3, RP11-2J18.1, RP4-591B8.2, RP11-114M5.1, HSPE1P13, ST13P20,
ZKSCAN8P1, SPRN, RP11-337A23.5, KRR1P1, CCNL2, RP11-574K11.31, C1GALT1P1, DUSP8P5, RIMKLBP2, CTD-2248H3.1, BTNL2, TAS2R8, TEKT2, CYB561D1, AC074367.1, BTF3P12, RP11-175P13.3, AP4M1, RP11-1305N21.3, CDH12P2, C11orf42, LYG1, RP11-342L8.2, SH2B2, RP11-562I5.1,
ACRV1, OTUD4P1, STAG3L1, EIF3EP1, AC130709.1, CBX5P1, TAS2R9, CALM2P2, RP3-382I10.3, RP11-488L18.6, GUSBP4, TAS2R31, FAM27B, CTD-2124B8.2, ILF2P1, GS1-165B14.2, SLC35E2A, MRPS21P3, SEPTIN14P19, FAM186B, CTD-3236F5.1, MYL6P4, CTD-2083E4.5, PPWD1, RP3-468K18.6,
AC073069.2, ZFP69B, NTAN1P2, RPL7P7, RP11-20P5.2, KNOP1P2, AL022345.11, RP3-465N24.5, RP11-551L14.8, RP11-673D15.8, CTD-2179L22.1, AK3P3, FRAT1, HMGB1P41, ANGPTL3, OR9A3P, OSBPL9P4, MST1, RP4-728D4.3, GNRHR, RP11-188C12.2, PIGFP2, AC073410.1, MASP2, DLL1,
TRPM5, ATP1B1P1, FAM217A, RP11-345K20.2, RP11-381E24.1, PRDM10, ODF2, RP11-495P10.10, FABP7P1, PHB1P4, GJA1P1, RSPH9, RP11-504G3.4, RP11-420K10.1, RP11-183E9.2, PRSS42P, RP11-114F3.5, AC140076.1, POU3F1, BOLA2P3, AC012358.4, PIGCP1, ZNF517, AC073052.1, PCDHB19P
